# HP_ALOPECIA_OF_SCALP

Organism: Homo sapiens
Source: MSigDB 2026.2.Hs, Human Phenotype Ontology

Alopecia of scalp

Members (64):
- AARS1 (alanyl-tRNA synthetase 1)
- ABCA12 (ATP binding cassette subfamily A member 12)
- ALOX12B (arachidonate 12-lipoxygenase, 12R type)
- ALOXE3 (arachidonate epidermal lipoxygenase 3)
- ASPRV1 (aspartic peptidase retroviral like 1)
- CARS1 (cysteinyl-tRNA synthetase 1)
- CDSN (corneodesmosin)
- CLDN1 (claudin 1)
- COL17A1 (collagen type XVII alpha 1 chain)
- COL18A1 (collagen type XVIII alpha 1 chain)
- COL3A1 (collagen type III alpha 1 chain)
- CYP4F22 (cytochrome P450 family 4 subfamily F member 22)
- DBR1 (debranching RNA lariats 1)
- DCLRE1C (DNA cross-link repair 1C)
- EBP (EBP cholestenol delta-isomerase)
- ECM1 (extracellular matrix protein 1)
- ERCC2 (ERCC excision repair 2, TFIIH core complex helicase subunit)
- ERCC3 (ERCC excision repair 3, TFIIH core complex helicase subunit)
- GATA1 (GATA binding protein 1)
- GJB2 (gap junction protein beta 2)
- GJB6 (gap junction protein beta 6)
- GTF2E2 (general transcription factor IIE subunit 2)
- GTF2H5 (general transcription factor IIH subunit 5)
- HTRA1 (HtrA serine peptidase 1)
- IKBKG (inhibitor of nuclear factor kappa B kinase regulatory subunit gamma)
- ITGB4 (integrin subunit beta 4)
- KDF1 (keratinocyte differentiation factor 1)
- KLHL24 (kelch like family member 24)
- KRT14 (keratin 14)
- KRT74 (keratin 74)
- KRT83 (keratin 83)
- LAMA3 (laminin subunit alpha 3)
- LAMB3 (laminin subunit beta 3)
- LAMC2 (laminin subunit gamma 2)
- LIPN (lipase family member N)
- LRP1 (LDL receptor related protein 1)
- MAP2K2 (mitogen-activated protein kinase kinase 2)
- MBTPS2 (membrane bound transcription factor peptidase, site 2)
- MPLKIP (M-phase specific PLK1 interacting protein)
- NIPAL4 (NIPA like domain containing 4)
- NSD1 (nuclear receptor binding SET domain protein 1)
- NSDHL (NAD(P) dependent 3-beta-hydroxysteroid dehydrogenase NSDHL)
- PI4KA (phosphatidylinositol 4-kinase alpha)
- PKP1 (plakophilin 1)
- PLEC (plectin)
- POLR3A (RNA polymerase III subunit A)
- RAG1 (recombination activating 1)
- RAG2 (recombination activating 2)
- RHOA (ras homolog family member A)
- RNF113A (ring finger protein 113A)
- SASH1 (SAM and SH3 domain containing 1)
- SAT1 (spermidine/spermine N1-acetyltransferase 1)
- SDR9C7 (short chain dehydrogenase/reductase family 9C member 7)
- SLC27A4 (solute carrier family 27 member 4)
- SLC29A3 (solute carrier family 29 member 3)
- SLC39A4 (solute carrier family 39 member 4)
- SULT2B1 (sulfotransferase family 2B member 1)
- TARS1 (threonyl-tRNA synthetase 1)
- TGM1 (transglutaminase 1)
- TP63 (tumor protein p63)
- TTC7A (tetratricopeptide repeat domain 7A)
- UROD (uroporphyrinogen decarboxylase)
- UROS (uroporphyrinogen III synthase)
- WRN (WRN RecQ like helicase)

Exact source: HP:0002293
